helixhelix
Homo sapiens, Harmonizome dataset GeneRIF Biological Term Annotations

Set type: biological term
Association: gene-biological term associations from literature-supported statements describing functions of genes
Measurement: association by literature curation

Genes (8):
P2RX5, PLP1, ERBB2, SLC5A5, PTK7, BST2, SNCA, APH1A
